Organism: Rattus norvegicus
Source: Alliance of Genome Resources disease annotations
Evidence codes: IAGP association of genotype and phenotype

Associated genes (1):
- Tmem67 (transmembrane protein 67): implicated, IAGP PMID:30705305; IAGP (Tmem67<wpk>) PMID:30705305

Further genes annotated to more specific terms (4):
Cfap43 Cwh43 Trim71 Ak9

Disease: communicating hydrocephalus
A hydrocephalus characterized by cerebrospinal fluid flow without obstruction in the ventricular system.
Identifier: DOID:1573
Parent terms: is a hydrocephalus
Child terms with annotated genes: congenital hydrocephalus 4 (1); normal pressure hydrocephalus (3)
